Escherichia coli str. K-12 substr. DH10B: curated Gene Ontology annotations
Source: UniProt-GOA
Evidence codes: ISS sequence or structural similarity

alpha,alpha-trehalose-phosphate synthase (UDP-forming) activity (molecular function, GO:0003825)
- otsA (Trehalose-6-phosphate synthase): enables, ISS

glycerol kinase activity (molecular function, GO:0004370)
- glpK (Glycerol kinase): enables, ISS

magnesium ion binding (molecular function, GO:0000287)
- cof (HMP-PP phosphatase): enables, ISS

phosphatase activity (molecular function, GO:0016791)
- cof: enables, ISS

protein homodimerization activity (molecular function, GO:0042803)
- hemF (Oxygen-dependent coproporphyrinogen-III oxidase): enables, ISS

ribonucleoside triphosphate phosphatase activity (molecular function, GO:0017111)
- yjjX (Inosine/xanthosine triphosphatase): enables, ISS

glycerol metabolic process (biological process, GO:0006071)
- glpK: involved in, ISS

plasma membrane (cellular component, GO:0005886)
- lsrA (Autoinducer 2 import ATP-binding protein LsrA): located in, ISS
